Organism: Nakaseomyces glabratus CBS 138
Source: Gene Ontology annotations
Aspect: cellular component
Evidence codes: IDA direct assay

Genes annotated directly (6):
- CAGL0D04708g: located in, IDA PMID:37490387
- CDR1 (pleiotropic drug resistance family ABC transporter): located in, IDA PMID:37490387
- FPS1 (Fps1p): located in, IDA PMID:37490387
- FTR1 (high-affinity iron permease FTR1): located in, IDA PMID:37490387
- PMA1 (H(+)-exporting P2-type ATPase PMA1): located in, IDA PMID:37490387
- RSP5 (NEDD4 family E3 ubiquitin-protein ligase): located in, IDA PMID:37490387

Further genes annotated to more specific terms (3):
CAGL0E06226g, CAGL0G01430g, CAGL0E05148g

GO term: vacuolar lumen
The volume enclosed within the vacuolar membrane.
Identifier: GO:0005775
Parent terms: is a intracellular organelle lumen; part of vacuole
Child terms with annotated genes: fungal-type vacuole lumen (3)
